NEVIRAPINE
Homo sapiens, DGIdb

Targets (22):
- CYP1A2 (cytochrome P450 family 1 subfamily A member 2): DTC, PharmGKB
- APOB (apolipoprotein B): NCI
- ABCC2 (ATP binding cassette subfamily C member 2): DTC
- CYP2C9 (cytochrome P450 family 2 subfamily C member 9): DTC, PharmGKB
- CYP2B6 (cytochrome P450 family 2 subfamily B member 6): NCI
- TRAF3IP2 (TRAF3 interacting protein 2): PharmGKB
- CCHCR1 (coiled-coil alpha-helical rod protein 1): PharmGKB
- NR1I3 (nuclear receptor subfamily 1 group I member 3): PharmGKB
- NAT2 (N-acetyltransferase 2): PharmGKB
- ABCC1 (ATP binding cassette subfamily C member 1 (ABCC1 blood group)): DTC
- ABCB1 (ATP binding cassette subfamily B member 1): DTC
- ABCG2 (ATP binding cassette subfamily G member 2 (JR blood group)): DTC
- ABCC3 (ATP binding cassette subfamily C member 3): DTC
- CYP2D6 (cytochrome P450 family 2 subfamily D member 6 (gene/pseudogene)): DTC
- POLR3G (RNA polymerase III subunit G): PharmGKB
- ADIPOQ (adiponectin, C1Q and collagen domain containing): NCI
- CYP2C19 (cytochrome P450 family 2 subfamily C member 19): DTC, PharmGKB
- TCF19 (transcription factor 19): PharmGKB
- HCP5 (HLA complex P5): PharmGKB
- ERVW-4 (endogenous retrovirus group W member 4): inhibitor; ChEMBL
- HLA-DQB1 (major histocompatibility complex, class II, DQ beta 1): PharmGKB
- CYP3A4 (cytochrome P450 family 3 subfamily A member 4): DTC
